histone H3K9me2/3 reader activity
Mus musculus, Gene Ontology annotations

A histone reader that recognizes a histone H3 trimethylated at lysine 9. In some organisms, there is only H3K9me2, not H3K9me3, but this modification is recognized by homologous readers.

Identifier: GO:0062072
Parent terms: is a histone H3 reader activity
Aspect: molecular function
Evidence codes: IBA biological aspect of ancestor; IDA direct assay; IEA electronic annotation; IMP mutant phenotype; ISO sequence orthology; ISS sequence or structural similarity

Genes annotated directly (20):
- Atrx (ATRX, chromatin remodeler): enables, IEA; ISO
- Brd3 (bromodomain containing 3): enables, IEA; ISO
- Cbx1 (chromobox 1): enables, IDA PMID:11242053; ISO
- Cbx2 (chromobox 2): enables, IDA PMID:16537902; IBA
- Cbx3 (chromobox 3): enables, ISO
- Cbx5 (chromobox 5): enables, IDA PMID:16537902; ISS; IEA; ISO
- Cbx7 (chromobox 7): enables, IDA PMID:16537902
- Cdyl (chromodomain protein, Y chromosome-like): enables, IBA
- Cdyl2 (chromodomain protein, Y chromosome-like 2): enables, IDA PMID:18450745
- Dppa3 (developmental pluripotency-associated 3): enables, IMP PMID:22722204; IBA
- Fgf2 (fibroblast growth factor 2): enables, ISO; IEA
- Hdgfl2 (HDGF like 2): enables, ISS; IBA; IEA; ISO
- Hltf (helicase-like transcription factor): enables, ISS; IEA; ISO
- Mphosph8 (M-phase phosphoprotein 8): enables, ISS; IEA; ISO
- Phf13 (PHD finger protein 13): enables, ISS; IEA; ISO
- Setdb1 (SET domain, bifurcated 1): enables, ISS; ISO
- Suv39h2 (suppressor of variegation 3-9 2): enables, ISO
- Suz12 (SUZ12 polycomb repressive complex 2 subunit): enables, IEA; ISO
- Tnrc18 (trinucleotide repeat containing 18): enables, ISS; ISO
- Uhrf1 (ubiquitin-like, containing PHD and RING finger domains, 1): enables, IDA PMID:21489993; IEA; ISO
